# LINC01549

Organism: Homo sapiens
Source: Enrichr library lncHUB lncRNA Co-Expression
Set type: genes whose expression correlates most with the named gene across public RNA-seq samples
Resource: https://amp.pharm.mssm.edu/lnchub/

Genes (100):
- C4BPB (complement component 4 binding protein beta)
- SLC2A2 (solute carrier family 2 member 2)
- MLXIPL (MLX interacting protein like)
- FAM8A1 (family with sequence similarity 8 member A1)
- CCDC152 (coiled-coil domain containing 152)
- ITIH1 (inter-alpha-trypsin inhibitor heavy chain 1)
- IQCH (IQ motif containing H)
- SMLR1 (small leucine rich protein 1)
- KCNU1 (potassium calcium-activated channel subfamily U member 1)
- PECR (peroxisomal trans-2-enoyl-CoA reductase)
- SEPTIN4 (septin 4)
- CYP3A43 (cytochrome P450 family 3 subfamily A member 43)
- AGMO (alkylglycerol monooxygenase)
- CYP2E1 (cytochrome P450 family 2 subfamily E member 1)
- RASL10B (RAS like family 10 member B)
- CFHR5 (complement factor H related 5)
- C8A (complement C8 alpha chain)
- CES5A (carboxylesterase 5A)
- ADH6 (alcohol dehydrogenase 6 (class V))
- PLPPR1 (phospholipid phosphatase related 1)
- ANG (angiogenin)
- GRHPR (glyoxylate and hydroxypyruvate reductase)
- PLA2G12B (phospholipase A2 group XIIB)
- HAO1 (hydroxyacid oxidase 1)
- SMIM2 (small integral membrane protein 2)
- ASPDH (aspartate dehydrogenase domain containing)
- RGSL1 (regulator of G protein signaling like 1)
- PAGE4 (PAGE family member 4)
- TERB2 (telomere repeat binding bouquet formation protein 2)
- CFHR2 (complement factor H related 2)
- CUX2 (cut like homeobox 2)
- HEPN1 (hepatocellular carcinoma, down-regulated 1)
- SLC17A2 (solute carrier family 17 member 2)
- GALR3 (galanin receptor 3)
- HJV (hemojuvelin BMP co-receptor)
- AOX1 (aldehyde oxidase 1)
- NR1I3 (nuclear receptor subfamily 1 group I member 3)
- HPD (4-hydroxyphenylpyruvate dioxygenase)
- ASPSCR1 (ASPSCR1 tether for SLC2A4, UBX domain containing)
- APOC4 (apolipoprotein C4)
- SEC14L2 (SEC14 like lipid binding 2)
- AADAC (arylacetamide deacetylase)
- COQ8A (coenzyme Q8A)
- TTPA (alpha tocopherol transfer protein)
- SLC16A11 (solute carrier family 16 member 11)
- ZNF648 (zinc finger protein 648)
- HGD (homogentisate 1,2-dioxygenase)
- ABHD1 (abhydrolase domain containing 1)
- SERPINC1 (serpin family C member 1)
- PROX1 (prospero homeobox 1)
- KLF15 (KLF transcription factor 15)
- APCS (amyloid P component, serum)
- MASP2 (MBL associated serine protease 2)
- ASGR1 (asialoglycoprotein receptor 1)
- PLG (plasminogen)
- PROC (protein C, inactivator of coagulation factors Va and VIIIa)
- CCDC196 (coiled-coil domain containing 196)
- LECT2 (leukocyte cell derived chemotaxin 2)
- GJB1 (gap junction protein beta 1)
- SERPIND1 (serpin family D member 1)
- PREB (prolactin regulatory element binding)
- NADK2 (NAD kinase 2, mitochondrial)
- NUDT7 (nudix hydrolase 7)
- CPB2 (carboxypeptidase B2)
- CA5A (carbonic anhydrase 5A)
- GGH (gamma-glutamyl hydrolase)
- ADCY10 (adenylate cyclase 10)
- EBPL (EBP like)
- PPP1R3G (protein phosphatase 1 regulatory subunit 3G)
- F5 (coagulation factor V)
- RABEPK (Rab9 effector protein with kelch motifs)
- SLC27A5 (solute carrier family 27 member 5)
- DLEC1 (DLEC1 cilia and flagella associated protein)
- GAMT (guanidinoacetate N-methyltransferase)
- IGFBP1 (insulin like growth factor binding protein 1)
- FMO5 (flavin containing dimethylaniline monoxygenase 5)
- RHBG (Rh family B glycoprotein)
- CYP3A4 (cytochrome P450 family 3 subfamily A member 4)
- ADHFE1 (alcohol dehydrogenase iron containing 1)
- TECTB (tectorin beta)
- DCXR (dicarbonyl and L-xylulose reductase)
- ALDH1L1 (aldehyde dehydrogenase 1 family member L1)
- HSPB9 (heat shock protein family B (small) member 9)
- ALAD (aminolevulinate dehydratase)
- CCL16 (C-C motif chemokine ligand 16)
- CDO1 (cysteine dioxygenase type 1)
- AQP9 (aquaporin 9)
- AGFG2 (ArfGAP with FG repeats 2)
- HPR (haptoglobin-related protein)
- HEPACAM (hepatic and glial cell adhesion molecule)
- APOA2 (apolipoprotein A2)
- NUDT6 (nudix hydrolase 6)
- CGREF1 (cell growth regulator with EF-hand domain 1)
- GLUL (glutamate-ammonia ligase)
- ABHD6 (abhydrolase domain containing 6, acylglycerol lipase)
- SLC30A10 (solute carrier family 30 member 10)
- CYP8B1 (cytochrome P450 family 8 subfamily B member 1)
- HSD11B1 (hydroxysteroid 11-beta dehydrogenase 1)
- HLF (HLF transcription factor, PAR bZIP family member)
- AHSG (alpha 2-HS glycoprotein)
